Organism: Homo sapiens
Source: Harmonizome dataset GO Biological Process Annotations 2015
Set type: biological process

Genes (18):
- ABI2 (abl interactor 2)
- AIF1 (allograft inflammatory factor 1)
- BRK1 (BRICK1 subunit of SCAR/WAVE actin nucleating complex)
- CDH13 (cadherin 13)
- CYFIP1 (cytoplasmic FMR1 interacting protein 1)
- DBNL (drebrin like)
- ELMO1 (engulfment and cell motility 1)
- EPS8 (EGFR pathway substrate 8, signaling adaptor)
- FARP2 (FERM, ARH/RhoGEF and pleckstrin domain protein 2)
- HACD3 (3-hydroxyacyl-CoA dehydratase 3)
- HACE1 (HECT domain and ankyrin repeat containing E3 ubiquitin protein ligase 1)
- NCKAP1 (NCK associated protein 1)
- NISCH (nischarin)
- RHOG (ras homolog family member G)
- RHOU (ras homolog family member U)
- TIAM1 (TIAM Rac1 associated GEF 1)
- WASF1 (WASP family member 1)
- WASF2 (WASP family member 2)

Gene list: rac protein signal transduction
A series of molecular signals within the cell that are mediated by a member of the Rac family of proteins switching to a GTP-bound active state. (Gene Ontology, GO_0016601)
Link: http://amigo.geneontology.org/amigo/term/GO:0016601
